Organism: Homo sapiens
Source: GenCC gene-disease validity submissions

Genes (1):
- MED13 (mediator complex subunit 13): definitive (autosomal dominant, Ambry Genetics); strong (autosomal dominant, Illumina) PMID:11171343 PMID:29740699; strong (autosomal dominant, Labcorp Genetics (formerly Invitae)) PMID:29740699; strong (autosomal dominant, G2P) PMID:29740699; 1 more

Disease: intellectual developmental disorder 61
Identifier: MONDO:0032485
